flexion contracture of finger
Homo sapiens, Harmonizome dataset HPO Gene-Disease Associations

Chronic loss of joint motion in a finger due to structural changes in non-bony tissue. (Human Phenotype Ontology, HP_0012785)

Link: http://compbio.charite.de/hpoweb/showterm?id=HP:0012785
Set type: phenotype
Association: gene-phenotype associations by mapping disease genes to disease phenotypes
Measurement: association by data aggregation

Genes (125):
ACTG2 ADAMTSL2 ANTXR2 ARID1B ASXL1 BCOR BCR BMP4 BPNT2 CANT1 CCBE1 CCN6 CDC6 CDT1 CHRNA1 CHRND CHRNG CHST3 CLCF1 COL11A1 COL11A2 COL12A1 COL17A1 COL6A1 COL6A2
COL6A3 CRKL CRLF1 CTDP1 DHODH DLL3 DOK7 ECE1 EFNB1 EMG1 ERCC1 ERCC2 ERCC5 ERCC6 EZH2 FAT4 FBN1 FBN2 FERMT1 FGD1 FGFR2 FGFR3 FLNA GABRD GDF5
GJA1 GPC3 GPC4 HES7 HOXD13 IGHMBP2 IKBKG ITGB4 KAT6B KCNAB2 KDM5C L1CAM LAMA3 LAMB3 LAMC2 LFNG LIFR LMBR1 LMNA MAFB MAPK1 MBTPS2 MED12 MEGF10 MESP2
MMP2 MYBPC1 MYH3 NAA10 NLRP3 NOD2 NOG NSD1 OCRL ORC1 ORC4 ORC6 PAX3 PIEZO2 PITX1 PORCN PRDM16 PRG4 PSMB8 RAPSN ROR2 RUNX2 SCARF2 SETBP1 SH3PXD2B
SHH SKI SLC16A2 SLC26A2 SLC35A3 SLC39A13 SMOC1 SRCAP TBX3 TCTN3 TGFBR1 TGFBR2 TMEM70 TNNI2 TNNT3 TPM2 TRPS1 TRPV4 TUBB3 UBA1 UPF3B WNT5A XYLT1 ZDHHC9 ZMPSTE24
